dynein intermediate chain binding
Gallus gallus, Gene Ontology annotations

Binding to an intermediate chain of the dynein complex.

Identifier: GO:0045505
Parent terms: is a protein binding
Aspect: molecular function
Evidence codes: IBA biological aspect of ancestor; IEA electronic annotation

Genes annotated directly: enables, IBA (7):
- DYNLL2 (dynein light chain LC8-type 2)
- TCTEX1D4 (Tctex1 domain containing 4)
- TCTEX1D1 (Tctex1 domain containing 1)
- DYL1 (dynein light chain 1 cytoplasmic)
- DYL2 (dynein light chain 2 cytoplasmic)
- LOC100858984 (dynein light chain 2, cytoplasmic-like)
- TCTE3 (t-complex-associated-testis-expressed 3)

Genes annotated directly: enables, IEA (12):
DNAH5 HOOK3 DYNC2H1 TCTEX1D2 DNAH3 DNAH9 DNAH10 HTT DNAH7 A0A8V0X8G2 FRRS1L DNAH17

Genes annotated directly: enables, IBA; IEA (5):
DYNLRB1 DNAAF5 BICD1 PIH1D3 DYNLRB2

Genes annotated directly: enables, IEA; IBA (5):
DNAH1, DNAH12, DNAH5L, DNAH8, DYNC1H1
